Organism: Sus scrofa
Source: Gene Ontology annotations
Aspect: cellular component
Evidence codes: IBA biological aspect of ancestor; IEA electronic annotation; ISS sequence or structural similarity

Genes annotated directly (3):
- KIFC3 (kinesin family member C3): located in, IEA
- VCL (vinculin): located in, ISS
- PLEKHA7 (pleckstrin homology domain containing A7): is active in, IBA

GO term: zonula adherens
A cell-cell adherens junction which forms a continuous belt near the apex of epithelial cells.
Identifier: GO:0005915
Synonyms: adhesion belt; belt desmosome; intermediate junction; zonula adhaerens
Parent terms: is a adherens junction; part of apical junction complex
